GO0060325 face morphogenesis
Mus musculus, miEAA, miRWalk GO mature

microRNAs (30):
mmu-miR-124-3p, mmu-miR-136-5p, mmu-miR-141-3p, mmu-miR-149-5p, mmu-miR-15a-5p, mmu-miR-17-5p, mmu-miR-181a-5p, mmu-miR-182-5p, mmu-miR-200a-3p, mmu-miR-210-3p, mmu-miR-219a-5p, mmu-miR-223-3p, mmu-miR-24-3p, mmu-miR-26b-5p, mmu-miR-290a-3p, mmu-miR-291a-3p, mmu-miR-292a-3p, mmu-miR-293-3p, mmu-miR-294-3p, mmu-miR-295-3p, mmu-miR-297a-5p, mmu-miR-29a-3p, mmu-miR-29b-3p, mmu-miR-301b-3p, mmu-miR-30e-5p,
mmu-miR-340-5p, mmu-miR-34b-5p, mmu-miR-362-5p, mmu-miR-758-3p, mmu-miR-7b-5p
